Organism: Xenopus tropicalis
Source: Gene Ontology annotations
Aspect: molecular function
Evidence codes: IEA electronic annotation

Genes annotated directly (2):
- ebpl (EBP like): enables, IEA
- ebp: enables, IEA

GO term: cholestenol delta-isomerase activity
Catalysis of the reaction: 5-alpha-cholest-7-en-3-beta-ol = 5-alpha-cholest-8-en-3-beta-ol.
Identifier: GO:0047750
Synonyms: cholestenol D-isomerase activity
Parent terms: is a intramolecular oxidoreductase activity, transposing C=C bonds
